Organism: Homo sapiens
Source: KEA3, Cheng.PPI library
Content: binding partners compiled by Cheng and colleagues

Interacting proteins (12):
BRAP, CALR, CANX, EPHB2, MAP2K1, MAP2K2, MAPK1, MARK3, NME1, RAF1, VRK2, YWHAZ

Kinase: KSR1 (kinase suppressor of ras 1)
